# ZIC4

Organism: Homo sapiens
Source: Harmonizome dataset Pathway Commons Protein-Protein Interactions
Set type: interacting protein
Association: protein-protein associations from low-throughput or high-throughput protein-protein interaction data
Measurement: association by data aggregation

Zic family member 4. This gene encodes a member of the ZIC family of C2H2-type zinc finger proteins. Members of this family are important during development, and have been associated with X-linked visceral heterotaxy and holoprosencephaly type 5. This gene is closely linked to the gene encoding zinc finger protein of the cerebellum 1, a related family member on chromosome 3. Heterozygous deletion of these linked genes is involved in Dandy-Walker malformation, which is a congenital cerebellar malformation. Multiple transcript variants have been identified for this gene. [provided by RefSeq, Dec 2009] (NCBI Entrez Gene Database, 84107)

Genes (1):
- ZNF598 (zinc finger protein 598, E3 ubiquitin ligase)

Link: http://www.ncbi.nlm.nih.gov/gene/84107
